# neurohypophysis

Organism: Mus musculus
Source: Alliance of Genome Resources curated wild-type expression
Aspect: anatomical structure

Genes expressed here (48):
- Aldh1a2 (aldehyde dehydrogenase family 1, subfamily A2): (TS26, RNA in situ) PMID:9106168
- Atp1b1 (ATPase, Na+/K+ transporting, beta 1 polypeptide): (TS23, RNA in situ) PMID:21267068
- Avp (arginine vasopressin): (TS26, immunohistochemistry) PMID:23674600
- Cadps2 (Ca2+-dependent activator protein for secretion 2): (TS28, immunohistochemistry) PMID:33846232
- Cdh3 (cadherin 3): (TS20, immunohistochemistry) PMID:7743137
- Chd7 (chromodomain helicase DNA binding protein 7): (TS22, knock-in reporter) PMID:17334657; (TS20, knock-in reporter) PMID:17334657
- Crabp2 (cellular retinoic acid binding protein II): (TS20, RNA in situ) PMID:1333403
- Dlx3 (distal-less homeobox 3): (TS22, RNA in situ) PMID:19121383
- Dpyd (dihydropyrimidine dehydrogenase): (TS23, RNA in situ) PMID:21267068
- Efna5 (ephrin A5): (TS27, RNA in situ) PMID:10781950
- Epha4 (Eph receptor A4): (TS23, immunohistochemistry) PMID:14516691; (TS27, immunohistochemistry) PMID:14516691
- Eps15 (EGFR pathway substrate 15): (TS22, RNA in situ) PMID:7566980
- Fgf1 (fibroblast growth factor 1): (TS22, RNA in situ) PMID:16123981
- Foxa2 (forkhead box A2): (TS23, RNA in situ) PMID:28973288; (TS26, RNA in situ) PMID:28973288
- Foxf1 (forkhead box F1): (TS28, knock-in reporter) PMID:12711542
- Gdf9 (growth differentiation factor 9): (TS28, immunohistochemistry) PMID:19505950
- Gpha2 (glycoprotein hormone alpha 2): (TS21, RNA in situ) PMID:38246572
- Htt (huntingtin): (TS20, RNA in situ) PMID:8528205
- Igfbp5 (insulin-like growth factor binding protein 5): (TS26, RNA in situ) PMID:11944940
- Kirrel1 (kirre like nephrin family adhesion molecule 1): (TS20, RNA in situ) PMID:16874800
- Lhx3 (LIM homeobox protein 3): (TS28, northern) PMID:7811383; (TS27, northern) PMID:7811383
- Lypd1 (Ly6/Plaur domain containing 1): (TS23, RNA in situ) PMID:21267068
- Map7 (microtubule-associated protein 7): (TS26, RNA in situ) PMID:9745708
- Ndn (necdin, MAGE family member): (TS20, immunohistochemistry) PMID:14643685; (TS20, RNA in situ) PMID:14643685
- Nes (nestin): (TS26, immunohistochemistry) PMID:20625432
- Nos3 (nitric oxide synthase 3, endothelial cell): (TS28, immunohistochemistry) PMID:33846232
- Npnt (nephronectin): (TS24, RNA in situ) PMID:11546798
- Nxpe2 (neurexophilin and PC-esterase domain family, member 2): (TS23, RNA in situ) PMID:21267068
- Otx2 (orthodenticle homeobox 2): (TS20, RNA in situ) PMID:8101484; (TS20, RNA in situ) PMID:7913821
- Oxt (oxytocin): (TS26, immunohistochemistry) PMID:23674600; (TS28, immunohistochemistry) PMID:33846232
- Pcp4 (Purkinje cell protein 4): (TS27, RNA in situ) PMID:12609609
- Phf6 (PHD finger protein 6): (TS20, immunohistochemistry) PMID:17698420
- Prelp (proline arginine-rich end leucine-rich repeat): (TS23, RNA in situ) PMID:11527931
- Rapgef5 (Rap guanine nucleotide exchange factor (GEF) 5): (TS21, RNA in situ) PMID:31163262; (TS23, RNA in situ) PMID:31163262
- Ret (ret proto-oncogene): (TS26, RNA in situ) PMID:10860579
- Rian (RNA imprinted and accumulated in nucleus): (TS23, RNA in situ) PMID:21855964
- Rora (RAR-related orphan receptor alpha): (TS28, immunohistochemistry) PMID:14966198; (TS28, RNA in situ) PMID:14966198
- Rorb (RAR-related orphan receptor beta): (TS28, RNA in situ) PMID:14966198
- Six3 (sine oculis-related homeobox 3): (TS23, RNA in situ) PMID:10473118
- Six6 (sine oculis-related homeobox 6): (TS23, RNA in situ) PMID:10473118
- Sorcs1 (sortilin-related VPS10 domain containing receptor 1): (TS22, RNA in situ) PMID:24715575; (TS24, RNA in situ) PMID:11201086
- Sox2 (SRY (sex determining region Y)-box 2): (TS21, RNA in situ) PMID:38246572
- Stam2 (signal transducing adaptor molecule (SH3 domain and ITAM motif) 2): (TS26, knock-in reporter) PMID:22143071
- Tbx2 (T-box 2): (TS20, RNA in situ) PMID:23674600; (TS26, RNA in situ) PMID:23674600; 1 more
- Tbx3 (T-box 3): (TS20, RNA in situ) PMID:23674600; (TS28, knock-in reporter) PMID:32694784; 2 more
- Tmeff1 (transmembrane protein with EGF-like and two follistatin-like domains 1): (TS28, RT-PCR) PMID:11025219
- Vegfa (vascular endothelial growth factor A): (TS22, knock-in reporter) PMID:10433823
- Zbtb16 (zinc finger and BTB domain containing 16): (TS24, RNA in situ) PMID:7623123

Further genes annotated to more specific terms (87):
Col2a1, Amhr2, Cdh8, Lats2, Rgs2, Aoc3, Cck, Il17rd, Id2, Lpar4, Lama1, Etv1, Rgs4, Spry2, Efemp2, Gja1, Slc9a6, Adamts9, Slc6a9, Gpr50, Crh, Tgfbr1, Capn7, Etv4, Dhrs7,
Slc4a2, Acvrl1, Gli3, Gpr19, Id1, Acvr1, Sema6c, Plagl1, Gap43, Abca2, Ptch2, Mir31, Mtmr2, Mtmr1, Adgre5, Fgf10, Stra6, Nkx2-1, Gnrh1, Lamb1, Prox1, Lmbr1l, Cacng4, Fzd8, Esrra,
Ptpra, Epha2, Fzd1, Plpp3, Axl, Ptpro, Hspg2, Celsr2, Ppard, Grik5, Sstr1, Fstl1, Fzd6, Fgf8, Slc12a2, Bmp4, Gfap, Adipor2, Sema5a, Grk5, Ppm1f, Adamts5, Ppm1g, Wnt5a, Nrcam,
Fzd2, Pdcd1lg2, Pcsk1, M6pr, Adgrb2, Mmp16, Slc12a5, Etv5, Slc4a3, Oprd1, Gsk3b, Mapkapk2

Identifier: EMAPA:17519
Parent terms: part of pituitary gland
Child terms with annotated genes: neurohypophysis infundibulum (41); median eminence (18); neurohypophysis pars nervosa (51)
